ETIDRONIC ACID
Homo sapiens, DGIdb

Targets (14):
- SMPD1 (sphingomyelin phosphodiesterase 1): DTC
- BGLAP (bone gamma-carboxyglutamate protein): NCI
- FDPS (farnesyl diphosphate synthase): TALC
- CYP2C19 (cytochrome P450 family 2 subfamily C member 19): DTC
- PTPRS (protein tyrosine phosphatase receptor type S): TTD
- CYP3A4 (cytochrome P450 family 3 subfamily A member 4): DTC
- IL11 (interleukin 11): NCI
- COL1A1 (collagen type I alpha 1 chain): PharmGKB
- CYP2D6 (cytochrome P450 family 2 subfamily D member 6 (gene/pseudogene)): DTC
- TAC1 (tachykinin precursor 1): NCI
- CYP2C9 (cytochrome P450 family 2 subfamily C member 9): DTC
- VDR (vitamin D receptor): PharmGKB
- CYP1A2 (cytochrome P450 family 1 subfamily A member 2): DTC
- IL1B (interleukin 1 beta): PharmGKB
